CEPHALEXIN ANHYDROUS
Homo sapiens, DGIdb

Targets (5):
- ABCC2 (ATP binding cassette subfamily C member 2): DTC
- NR1I2 (nuclear receptor subfamily 1 group I member 2): PharmGKB
- ABCC4 (ATP binding cassette subfamily C member 4 (PEL blood group)): DTC
- EHMT2 (euchromatic histone lysine methyltransferase 2): DTC
- ABCC3 (ATP binding cassette subfamily C member 3): DTC
